CYP2E1 (Homo sapiens): relations recorded in curated interaction databases

CYP2E1 interacts with ABCA5 (BioGRID) [PMID 21988832]; AGXT2 (BioGRID) [PMID 21988832]; AMFR (BioGRID) [PMID 21209460]; CLU (IntAct/BioGRID) [PMID 21988832]; CYB5A (BioGRID) [PMID 15680923]; DDX39A (BioGRID) [PMID 32393512]; ECHS1 (IntAct/BioGRID) [PMID 21988832]; FANCG (BioGRID) [PMID 11756225, 14499622]; GATM (BioGRID) [PMID 21988832]; HNF1A (BIND) [PMID 14988562]; HNF4A (BIND) [PMID 14988562]; LAMC3 (BioGRID) [PMID 21988832]; MAFG (BioGRID) [PMID 21988832]; NMI (BioGRID) [PMID 21988832]; POLR3E (IntAct/BioGRID) [PMID 28514442, 33961781]; POR (BioGRID/HPRD) [PMID 9398194, 15680923, 15980100]; PTN (BioGRID) [PMID 21988832]; RMDN1 (IntAct/BioGRID) [PMID 28514442, 33961781]; RPL13A (BioGRID) [PMID 21988832]; STUB1 (BioGRID) [PMID 21209460].